# rest of oviduct

Organism: Mus musculus
Source: Alliance of Genome Resources curated wild-type expression
Aspect: anatomical structure

Genes expressed here (3):
- Arid3a (AT-rich interaction domain 3A): (TS28, RNA in situ)
- Myh11 (myosin, heavy polypeptide 11, smooth muscle): (TS28, RNA in situ)
- Wt1 (WT1 transcription factor): (TS28, RNA in situ)

Further genes annotated to more specific terms (2):
- Rpusd4 (RNA pseudouridylate synthase domain containing 4)
- Lama1 (laminin, alpha 1)

Identifier: EMAPA:29905
Parent terms: part of oviduct
Child terms with annotated genes: epithelial layer of rest of oviduct (4); muscle layer of rest of oviduct (1)
